Phenotype: premature craniofacial suture closure
Species: Mus musculus
Database: Mouse Genome Informatics, Mammalian Phenotype annotations of single-gene genotypes
Description: early closure of any joint (suture) between cranial and/or facial bones
Identifier: MP:0030435
Synonyms: early fusion of craniofacial sutures; premature suture closure
Parent terms: is a premature intramembranous bone ossification
Child terms with annotated genes: premature cranial suture closure (15); premature facial suture closure (3)

Genes whose perturbation gives this phenotype (1):
- Fgfr3 (fibroblast growth factor receptor 3): Fgfr3<tm1.1(FGFR3*)Ytc>/Fgfr3<tm1.1(FGFR3*)Ytc> PMID:28230213; Fgfr3<tm1.1(FGFR3*)Ytc>/Fgfr3<+> PMID:28230213

Further genes annotated to more specific terms (14):
- Ahdc1 (AT hook, DNA binding motif, containing 1)
- Axin2 (axin 2)
- Bey (bulgy-eye)
- Dusp6 (dual specificity phosphatase 6)
- Erf (Ets2 repressor factor)
- Fgf9 (fibroblast growth factor 9)
- Fgfr1 (fibroblast growth factor receptor 1)
- Fgfr2 (fibroblast growth factor receptor 2)
- Frem1 (Fras1 related extracellular matrix protein 1)
- Gli3 (GLI-Kruppel family member GLI3)
- Hdac4 (histone deacetylase 4)
- Tgfbr1 (transforming growth factor, beta receptor I)
- Thrb (thyroid hormone receptor beta)
- Twist1 (twist basic helix-loop-helix transcription factor 1)
